SHOX2 (SHOX homeobox 2)
Homo sapiens, ChEA3 tissue library, prostate

Content: genes co-expressed with the factor in samples of this tissue

Co-expressed genes (300):
RP11-397E7.4, NRROS, CFAP96, CD200R1, C1GALT1C1L, CRYGS, CFAP184, CHST13, RASL11B, CRHBP, PDCL3P4, STK32B, PRSS42P, GPBAR1, ROPN1L, SLC10A4, MGARP, RP11-177C12.1, BTLA, UROC1, DKK2, GLRB, GYPE, EN1, SPINK2,
CD244, NAT8B, COL6A4P2, AC068134.10, AC012358.4, PITX2, CR1L, CD8B, GZMK, ZBTB12BP, DOK1, SPINK8, PRSS44P, VAX2, CTD-2124B8.2, RP11-115L11.1, RP11-168A11.4, ANKDD1B, S100Z, RBMXP4, RP11-1365D11.1, RPSAP70, ZBTB49, KRT18P34, BFSP2,
XCL2, CFAP90, RP11-420C9.1, GUSBP4, CCDC152, CD86, GZMA, ZIC4, PRSS50, AC110615.1, RP11-379F4.1, RP11-40B20.1, SLC22A16, IGSF10, RP11-723O4.6, KLKB1, AL513523.1, AL513523.2, RPS27, RP11-543B16.1, HESX1, SMIM43, RPLP1P6, LTC4S, RP11-1E1.2,
ATP5MC1P3, RBP2, HNRNPKP5, SPATA9, KRT8P12, PROK2, RPS3AP6, SEMA5B, ANKRD18DP, RRH, FGFBP2, RP11-299J3.6, RPS3AP5, IRX1, GJC2, RP11-573D15.1, ALK, RP11-694I15.7, GAPT, RP11-974F13.1, AC010468.1, DNASE1L3, TULP1, NR1I2, CTD-2325A15.3,
GPR150, TRIM61, GPR171, TMEM81, GP9, SPP1, LNP1, DRC1, DPT, RFX8, RPL15P3, CRYBA2, TRPC3, BBS12, CD8B2, AC021106.1, DYNLT2B, ABCG5, XCL1, FAHD2CP, TIGD4, RP11-281O15.7, SDHAP3, RP11-348H3.2, TIMM8AP1,
UCN, M1AP, POU5F1P6, HMGB3P22, FAM53A, PRSS45P, RP11-175B9.3, ASPRV1, LYG1, PJVK, AFP, TNN, CD8A, CIB4, TIFAB, LINC02572, CDK4P1, PIGZ, IGKV2D-28, MKRN2OS, MATN3, AC024937.6, DDX11L2, C4orf50, ANKRD53,
AC009060.2, NLRC4, RP3-469D22.1, PTH1R, CLDN14, ZNF602P, NMNAT3, CTD-2012J19.2, MAP6D1, NKAPL, BMP3, RTP5, RP11-379B18.1, SEPHS2P1, CAMK2N2, TEX44, CTD-2195M15.1, LRRC70, CDK15, KCTD6, RP11-95I19.1, BTC, RP11-434H6.2, FAM78B, UQCC5,
RP11-472B18.1, OXER1, BST1, NEU4, HPF1, CTD-2015H6.2, GNLY, TIMD4, RPL7P18, RNF175, RP1-130G2.1, IBSP, TIGIT, AC093162.5, TNRC18P1, UQCRBP3, SLC6A7, PLAC8L1, ZAP70, HPGDS, TMIE, HMGB1P3, P2RY12, CFAP99, MTCO3P9,
RPS3A, ZNF603P, LRRC15, SHLD3, TEC, CX3CR1, TTC23L, AC008074.5, RP13-512J5.1, AC132008.1, RP11-798K23.5, ABCG2, RP11-111H13.1, BGLAP, RPL37A, RPSAP19, CMTM8, CYTL1, PARL, RXRG, CD180, RP11-72M10.4, HMGB3P3, MEGF10, FAM86MP,
DDTP1, BTN1A1, AC007679.4, KLHDC8B, RP11-395C3.1, S100A13, FTOP1, SLC23A3, LOXL3, ALMS1P1, ABLIM2, ZFAND2B, CAPSL, EPHB1, P2RY13, CDH12P2, ADRA1B, CCRL2, LARP1P1, AC011380.8, EEF1A1P25, HMGB1P31, ERFE, CDHR2, SLAMF1,
ZMYND10, SLC6A1, SNTG2, NKD2, ERICH6, C3orf80, SUCNR1, RP11-231E6.3, ZKSCAN8P1, MARCO, RPS23, XRCC4, TMEM37, CCR5, RP11-669B18.1, PRG4, FASLG, CXCR2P1, RP11-38C17.1, OLFML2B, TACR1, TMEM198, AHRR, HYAL1, P2RY14,
CD1E, ACKR4, AC125238.3, CCR1, DOK7, MORN2, POMC, SNX25P1, RP11-673E1.3, HEXB, ABTB1, PCDHB4, RP11-651P23.2, LTO1P1, CTB-2L9.1, ZPBP2, RP11-731D1.3, SHISAL2B, FBLN7, RP4-612B18.3, AL121657.4, XXCOS-LUCA11.5, RAB3C, AC009014.3, C5orf34
